DOXAZOSIN MESYLATE
Homo sapiens, DGIdb

Targets (9):
- ADRA1A (adrenoceptor alpha 1A): inhibitor; ChEMBL, GuideToPharmacology, TEND, TdgClinicalTrial
- ADRA1B (adrenoceptor alpha 1B): inhibitor; ChEMBL, GuideToPharmacology, PharmGKB, TEND, TdgClinicalTrial
- ADRA1D (adrenoceptor alpha 1D): inhibitor; ChEMBL, GuideToPharmacology, TEND, TTD, TdgClinicalTrial
- ADRA2A (adrenoceptor alpha 2A): PharmGKB
- ATAD5 (ATPase family AAA domain containing 5): DTC
- GAA (alpha glucosidase): DTC
- GMNN (geminin DNA replication inhibitor): DTC
- KCNH2 (potassium voltage-gated channel subfamily H member 2): DTC, PharmGKB
- MTOR (mechanistic target of rapamycin kinase): DTC
